# catecholamine secretion

Organism: Rattus norvegicus
Source: Gene Ontology annotations
Aspect: biological process
Evidence codes: ISO sequence orthology

The regulated release of catecholamines by a cell. The catecholamines are a group of physiologically important biogenic amines that possess a catechol (3,4-dihydroxyphenyl) nucleus and are derivatives of 3,4-dihydroxyphenylethylamine.

Genes annotated directly (1):
- Cadps (calcium dependent secretion activator): acts upstream of or within, ISO

Further genes annotated to more specific terms (6):
Comt, Gnat1, Ly6e, Nisch, Slc18a2, Vip

Identifier: GO:0050432
Parent terms: is a organic hydroxy compound transport; is a secretion by cell; is a nitrogen compound transport
Child terms with annotated genes: dopamine secretion (3); epinephrine secretion (2); norepinephrine secretion (2)
